M.drpap
Caenorhabditis elegans, Alliance of Genome Resources curated wild-type expression

post-embryonic cell of pedigree M.drpap, only present in male.

Identifier: WBbt:0007175
Parent terms: is a post-embryonic cell; is a male sex myoblast

Genes expressed here (4):
- unc-73 (CRAL-TRIO domain-containing protein;DH domain-containing protein;Rho guanine nucleotide exchange factor 26;Triple functional domain protein): (Nematoda Life Stage, in situ reporter) PMID:9529254
- cye-1 (G1/S-specific cyclin-E): (Nematoda Life Stage, immunohistochemistry) PMID:12606285
- dig-1 (Mesocentin): (Nematoda Life Stage, in situ reporter) PMID:16887823
- egl-15 (Myoblast growth factor receptor egl-15;receptor protein-tyrosine kinase): (Nematoda Life Stage, immunohistochemistry) PMID:15115754
